Organism: Homo sapiens
Source: DGIdb

Targets (13):
- ALOX15 (arachidonate 15-lipoxygenase): DTC
- ALOX15B (arachidonate 15-lipoxygenase type B): DTC
- BAZ2B (bromodomain adjacent to zinc finger domain 2B): DTC
- CYP1A2 (cytochrome P450 family 1 subfamily A member 2): DTC
- CYP2C19 (cytochrome P450 family 2 subfamily C member 19): DTC
- CYP2C9 (cytochrome P450 family 2 subfamily C member 9): DTC
- CYP2D6 (cytochrome P450 family 2 subfamily D member 6 (gene/pseudogene)): DTC
- CYP3A4 (cytochrome P450 family 3 subfamily A member 4): DTC
- EHMT2 (euchromatic histone lysine methyltransferase 2): DTC
- HIF1A (hypoxia inducible factor 1 subunit alpha): DTC
- HSD17B10 (hydroxysteroid 17-beta dehydrogenase 10): DTC
- NFE2L2 (NFE2 like bZIP transcription factor 2): DTC
- VDR (vitamin D receptor): DTC

Compound: E324
